# phosphatidylinositol-3,5-bisphosphate phosphatase activity

Organism: Sus scrofa
Source: Gene Ontology annotations
Aspect: molecular function
Evidence codes: IBA biological aspect of ancestor; IEA electronic annotation

Catalysis of the reaction: 1-phosphatidyl-1D-myo-inositol 3,5-bisphosphate + H2O = 1-phosphatidyl-1D-myo-inositol phosphate + phosphate.

Genes annotated directly (3):
- LOC100739485 (phosphatidylinositol-3,5-bisphosphate 3-phosphatase MTMR6): enables, IBA; IEA
- MTMR7 (myotubularin related protein 7): enables, IBA
- MTMR8 (myotubularin related protein 8): enables, IBA

Further genes annotated to more specific terms (10):
- MTMR4 (myotubularin related protein 4)
- FIG4 (FIG4 phosphoinositide 5-phosphatase)
- MTMR1 (myotubularin related protein 1)
- SYNJ2 (synaptojanin 2)
- SYNJ1 (synaptojanin 1)
- PTPRQ (protein tyrosine phosphatase receptor type Q)
- MTMR14 (myotubularin related protein 14)
- MTMR2 (myotubularin related protein 2)
- MTMR3 (myotubularin related protein 3)
- MTM1 (myotubularin 1)

Identifier: GO:0106018
Parent terms: is a phosphatidylinositol bisphosphate phosphatase activity
Child terms with annotated genes: phosphatidylinositol-3,5-bisphosphate 5-phosphatase activity (1); phosphatidylinositol-3,5-bisphosphate 3-phosphatase activity (9)
